# SBC5

Organism: Homo sapiens
Source: Harmonizome dataset CCLE Cell Line Gene CNV Profiles
Set type: cell line
Association: gene-cell line associations by copy number variation of gene across cell lines
Measurement: copy number variation by microarray

High copy number (572):
UBE2J1, RRAGD, NUDT4, MDN1, CASP8AP2, GJA10, BACH2, LYRM2, ANKRD6, GABRR2, EPHA7, MIR4643, RCVRN, GLP2R, LYPD6, MMADHC, LOC729737, MIR4464, AKIRIN2, ORC3, SPACA1, CFAP206, SLC35A1, RARS2, PABPC1P2,
PM20D2, PNRC1, SRSF12, GABRR1, LINC01590, SMIM8, C6orf163, RND3, ARL5A, ARHGAP15, ZEB2-AS1, LYPD6B, STAM2, TENT5A, CACNB4, RNGTT, CNR1, HTR1E, CGA, ZNF292, RIF1, MIR4773-1, MIR4773-2, TNFAIP6, NMI,
RBM43, GJB7, ORC4, ACVR2A, ZEB2, NEB, SNHG5, SNORD50A, SNORD50B, PRSS35, CEP162, RIPPLY2, SYNCRIP, MRAP2, TBX18, SNX14, GAS7, MYH2, MYH1, MYH3, SCO1, ADPRM, TMEM220, MAGOH2P, MYH8,
MYH4, MYH13, KIF5C, NT5E, RWDD2A, PGM3, ME1, DOP1A, PRPF40A, EPC2, ELOVL4, TTK, IBTK, MAP3K7, ZNF18, LCA5, KYNU, TMEM238L, PIRT, IRAK1BP1, TEX41, HMGN3-AS1, CYB5R4, UBE3D, SNAP91,
SH3BGRL2, DNAH9, LINC00965, FMNL2, ARL6IP6, TMEM51, TPBG, NXPH2, SPOPL, PHIP, HMGN3, RAB6D, LINC01120, QTMAN, NR4A2, MIR744, MAP2K4, SHISA6, ITGB8, LINC01621, YY1P2, HTR1B, HNMT, GPD2, LOC401010,
PLEKHB2, FAM168B, MARCHF7, CD302, BCKDHB, RPRM, ERMN, WDSUB1, LOC100144595, ACVR1C, LOC440910, POTEE, RAB3GAP1, MAP3K19, NIFK-AS1, NIFK, TSN, LOC284661, PDGFC, SMIM1, GFOD3P, CCDC27, LINC01134, DFFB, C1orf174,
LRRC47, AJAP1, CEP104, TBR1, KCNJ3, CCNT2, ACMSD, CCNT2-AS1, GCG, DPP4, IFIH1, FAP, GCA, PSMD14, MIR4785, BAZ2B, ZRANB3, GALNT5, CYTIP, SLC4A10, ACVR1, KAZN, CCDC74A, LYPD1, LINC03124,
CDRT15P3, MIR4417, DAPL1, TANC1, COL12A1, MIR4689, LCT, MCM6, LOC100507600, MIR128-1, UBXN4, CXCR4, DARS1, TPRG1L, WRAP73, UTS2, VAMP3, PER3, TP73, LINC01346, PRDM2, MIR4632, TANK, KCNH7, COX7A2,
LOC100506804, CDC50A, CCDC148-AS1, UPP2, TNFRSF9, PARK7, ERRFI1, ACOT7, RPL22, GPR153, HES3, UPK3B, PLA2R1, ICMT, RNF207, CHD5, DRAXIN, FBXO6, MAD2L2, FBXO2, DISP3, MIR548A2, DFFA, CENPS-CORT, CORT,
CENPS, MIR551A, CFAP107, AADACL4, AADACL3, PRAMEF12, PDPN, DHRS3, PLOD1, MIIP, MFN2, AGTRAP, KIAA2013, MTHFR, MTOR-AS1, ANGPTL7, UBIAD1, TNFRSF8, PKP4, RNU6-48P, TNFRSF1B, MIR34A, CCDC148, XIRP2, MIR4252,
ESPN, HES2, LOC400736, FBXO44, KCNAB2, MIR3679, NOL9, PLEKHG5, TAS1R1, TNFRSF25, THAP3, PHF13, ZBTB48, KLHL21, DNAJC11, PTK2B, LMBRD1, ITGB6, RBMS1, RBP7, MASP2, TARDBP, CIROZ, FAM66B, GALNT13,
TMEM163, SCN7A, GPR157, FILIP1, NPPA, NPPB, NPPA-AS1, MTOR, CLCN6, SRM, EXOSC10, PRAMEF1, RASL11B, LINC01618, VPS13D, MIR4784, LOC150776, MIR4251, PRDM16-DT, ACTRT2, PRAMEF11, PEX14, NMNAT1, TMEM201, PRAMEF16,
LRRC38, MBD5, SENP6, REST, FIGN, MYO6, TTC21B-AS1, LOC100506124, TTC21B, SCN1A, SLC2A5, SLC2A7, PGD, CASZ1, PTP4A1, PHF3, ARHGEF16, MEGF6, SLC45A1, COL9A1, UBE4B, MTRNR2L1, ERVMER34-1, SNORA26, DANCR,
MIR4449, CA6, GRB14, LZIC, CTNNBIP1, PRAMEF17, COL19A1, POLR2B, IGFBP7, NOA1, PRAMEF14, PRAMEF9, PRAMEF15, AASDH, ARL9, PPAT, PAICS, SRP72, CSRNP3, GALNT3, IGFBP7-AS1, USP46, R3HDM1, SCN3A, SNORA70F,
RIMS1, FAM135A, PRDM16, SLC38A11, PIK3CD-AS1, KCNQ5-AS1, EXOC1, LOC391003, PRAMEF19, CEP135, NPHP4, SPMAP2L, IMPG1, CLSTN1, SLC25A51P1, EEF1A1, SLC17A5, OGFRL1, SDHAF4, CD109, KHDC3L, DDX43, OOEP, SPINK2, SCFD2,
LOC644145, MZT2A, PIK3CD, SCN9A, SNHG8, SNORA24, CRACD, KHDC1L, ENO1-AS1, ENO1, LRP1B, MIR30C2, H6PD, MIR30A, LINC00472, LOC100129534, DPPA5, KHDC1, CGAS, MIR4282, PLCH2, HES5, PANK4, PRXL2B, TNFRSF14,
LOC115110, MMEL1, PRAMEF20, SCN2A, PDCL2, NMU, PRSS12, MTO1, MORN1, SMAP1, MIB2, FNDC10, GABRD, KLHL17, PLEKHN1, RER1, PEX10, FAAP20, SKI, HES4, PERM1, ISG15, TMEM240, ATAD3A, TTC34,
CALML6, TMEM52, KDR, LOC100130417, CFAP74, SSU72, SRD5A3-AS1, B3GAT2, SLC35E2B, MMP23B, CLOCK, TMEM165, SPSB1, NADK, NOC2L, AURKAIP1, MXRA8, CCNL2, MRPL20, LOC148413, COBLL1, ANKRD65, TMEM278, VWA1, ATAD3C,
ATAD3B, RNU6-35P, PRKCZ, CAMTA1, FIP1L1, KCNQ5, NCKAP5, HERC2P2, SRD5A3, SAMD11, LNX1-AS1, CPTP, TAS1R3, LNX1-AS2, DVL1, PUSL1, INTS11, ACAP3, KIT, LNX1, HOPX, MIR663B, ANKRD30BL, TUBA3D, MSGN1,
HNRNPCL2, KCNS3, LOC100288069, RNF223, MMP23A, SCNN1D, KCNF1, GSX2, AGRN, CIMIP5, SLC66A3, FLJ33534, MIR4261, GEN1, RAD51AP2, SMC6, VSNL1, PDIA6, MIR4429, ATP6V1C2, NOL10, TAF1B, SNORA80B, ODC1, LINC01342,
MIR200B, MIR429, MIR200A, C1orf159, RPL21P44, CHIC2, PDGFRA, SLC25A33, GNB1, TNFRSF18, B3GALT6, TTLL10, SDF4, TNFRSF4, NOMO2, LY75, LY75-CD302, CYS1, KLF11, CPSF3, ITGB1BP1, IAH1, FAM41C, ADGRB3, LOC100506274,
GRASLND, CMPK2, RSAD2, RRM2, RNF144A, LINC00115, C1QTNF12, UBE2J2, HPCAL1, GRHL1, ADAM17, MIR4262, E2F6, ADGRL3, NTSR2, GREB1, LINC01128, PRAMEF10, PRAMEF4, YWHAQ, LRATD1, LOC400940, LINC00487, MIR3125, LPIN1,
LINC00299, ID2, ABCC6P1, SILC1, LOC100506474, TRIB2, LINC00570, ROCK2, IMMP2L, SOX11, ELAC2, LINC01249, LINC00670, MYOCD, RERE, CYRIA, KIDINS220, HS3ST3A1, ARHGAP44, ASAP2, UTY, MGAT5

Low copy number (431):
MIR2682, MIR137, BBS1, RAB1B, YIF1A, RIN1, KLC2, BRMS1, SLC29A2, PELI3, CNIH2, NPAS4, TMEM151A, MRPL11, CD248, B3GNT1, PACS1, ZMIZ1-AS1, MIR137HG, GID4, CALM3, DLG2, DPP3, CD180, SREK1IP1,
SHISAL2B, CADM2, LOC286094, RGS7BP, SIPA1L3, SGTB, TRIM23, TRAPPC13, NLN, PPWD1, CENPK, ERBIN, LOC100303749, SDHAP2, CCNE1, HTR1A, RNF180, ELL2, SREK1, CTCF, AMMECR1, SNORD96B, ADAMTS6, NLGN1, LOC284294,
WDR27, CWC27, MAST4, CYP2A6, POTEH, ARB2A, NAALADL2-AS3, PCMTD2, NR2F1-AS1, OR10H2, TMEM164, SIGLEC14, CDH18, ZNF826P, BRD9, PCNX2, PGAM4, PGK1, CYSLTR1, COX7B, TAF9B, MAGT1, FGF16, FAM226B, FAM226A,
PABPC1L2A, PABPC1L2B, NAP1L2, NAP1L6P, FGF19, SSH3, ANKRD13D, LTO1, CCND1, TOP6BL, RCE1, LRFN4, ERBB4, MIR1305, RAD9A, PPP1CA, TBC1D10C, CLCF1, NDUFV1, DOC2GP, NUDT8, TSIX, MAP2K4P1, CHIC1, CDX4,
XIST, ACY3, TBX10, GSTP1, CDK2AP2, GPR152, TMEM134, CABP4, RPS6KB2, PTPRCAP, CORO1B, CABP2, CARNS1, ALDH3B2, MYEOV, C11orf86, PC, ACTN3, TGFBR2, RBM14, CCDC87, ATP7A, RTL3, CCS, ZDHHC24,
RBM14-RBM4, RBM4B, RBM4, SPTBN2, KDM2A, GRK2, FGF4, POLD4, PHKA1, UPRT, RLIM, FTX, ZCCHC13, MIR374B, MIR545, MIR374C, MIR421, MIR374A, AIP, PITPNM1, RHOD, LPAR4, MIR4328, P2RY10, FGF3,
JPX, SLC16A2, FGF7P3, EIF1AD, SF3B2, BANF1, CST6, GAL3ST3, CATSPER1, SYT12, PBDC1, ATRX, CTSF, MRGPRF, SART1, LINC00891, LOC100132741, NEXMIF, GDNF, TPTE, KAT5, RNASEH2C, AP5B1, TSGA10IP, MAGEE2,
TTC3P1, MAGEE1, MIR384, ITM2A, GPR174, DNAJC21, BRIX1, MRGPRD, RAD1, C11orf24, INGX, TAF1, OGT, CITED1, RPS4X, TPCN2, PRLR, LOC100130987, NALF2, EFNB1, C11orf68, SNX32, DRAP1, MIR548K, FADD,
CTSW, CCDC85B, FIBP, FOSL1, MIR676, RANBP3L, CAPSL, IL7R, MIR580, LMBRD2, SKP2, KIAA0825, PPFIA1, AGXT2, TTC23L, CTTN, NUP155, IGHMBP2, RPS26P11, CXCR3, GCNA, PIN4, ERCC6L, ABCB7, RAB41,
KIF4A, GDPD2, ARR3, PDZD11, ZDHHC15, SNORD123, SNHG18, TAS2R1, PJA1, STARD8, SLC1A3, MUS81, KCNK7, EGFLAM-AS4, AWAT2, TTC33, PTGER4, LOC100506548, SNORD72, RPL37, NADK2, TARS1, AMACR, C1QTNF3, RXFP3,
MTMR12, MROH2B, MIR4691, NDUFS8, ALDH3B1, ANO1, MRPL21, HDAC8, DLG3, GJB1, ITGB1BP2, NONO, ZMYM3, FLJ44635, AWAT1, P2RY4, LOC646719, ANXA2R, LOC100132356, C5orf22, CCT5, MARCHF6, PAIP1, CMBL, MIR4279,
GOLPH3, RPA4, RICTOR, SELENOP, LOC153684, DAB2, CFL1, MIR3650, OTUD6A, UGT3A2, LIFR, LOC340113, SUB1, B3GAT1, KIRREL3-AS3, MIR3167, ZNF622, ARHGEF26, TCIRG1, KMT5B, SLC7A3, IL2RG, SNX12, FOXO4, CXorf65,
IGBP1, HMGCS1, CCL28, TMEM267, NIM1K, ANKRD33B, LOC648987, RIMOC1, C5orf34, FBXO4, SCYL1, ROPN1L, GAL, TESMIN, ZNRD2, ZNRD2-DT, FAM89B, EHBP1L1, CCDC152, MIR4489, MIR4690, RELA, SIPA1, MAP3K11, PRKAA1,
NNT, OSMR, EGFLAM, BASP1-AS1, NPR3, GHR, SLC6A18, ARHGEF26-AS1, ZFR, CPLANE1, WDR70, CHKA, TEX11, RTL5, MED12, NLGN3, LRP5, BASP1, DROSHA, LTBP3, ZBTB35, ATPSCKMT, FASTKD3, MTRR, MALAT1,
GLB1L2, DAP, MIR612, FYB1, PCNX3, OVOL1, EFEMP2, OR4S2, OR4C6, CARD6, OR4P4, SLC6A19, SPEF2, UBE2QL1, MED10, CDC42EP2, LOC100130744, KIRREL3-AS2, CTNND2, POLA2, LINC01018, OTULINL, OXCT1, UNC93B1, NEAT1,
RYR3, LOC401177, MACROD2-AS1, LINC02145, MAJIN, CFAP90, GPHA2, SAC3D1, SNX15, NAALADL1, ARL2-SNX15, BATF2, ARL2, TM7SF2, ZNHIT2, VPS51, ZFPL1, CDCA5, MIR4636, MIR4458, SRD5A1, TENT4A, MIR4637, ANKH, NIPBL,
MIR4457, CLPTM1L, SHANK2-AS1, SCGB1A1, PPP6R3, SLC6A3, C9, PPP2R5B, UGT3A1, FRMD8, MRPL49, FAU, SYVN1, CATSPERH, C1QTNF3-AMACR, CPT1A, SENP5, CDC42BPG, MIR4278, RNF168, UBXN7, SMCO1, NRROS, WDR53, CEP19,
PIGX, FBXO45, SLC22A20P, PLCXD3, MIR4635, OTULIN
